Organism: Homo sapiens
Source: Harmonizome dataset HMDB Metabolites of Enzymes
Set type: metabolite
Association: protein-metabolite associations by manual literature curation
Measurement: association by literature curation

Genes (34):
- LIPA (lipase A, lysosomal acid type)
- DGAT2 (diacylglycerol O-acyltransferase 2)
- PNLIP (pancreatic lipase)
- DGAT1 (diacylglycerol O-acyltransferase 1)
- MTTP (microsomal triglyceride transfer protein)
- PNLIPRP2 (pancreatic lipase related protein 2 (gene/pseudogene))
- MOGAT1 (monoacylglycerol O-acyltransferase 1)
- MOGAT2 (monoacylglycerol O-acyltransferase 2)
- PNLIPRP1 (pancreatic lipase related protein 1)
- P4HB (prolyl 4-hydroxylase subunit beta)
- APOA1 (apolipoprotein A1)
- PNPLA3 (patatin like domain 3, 1-acylglycerol-3-phosphate O-acyltransferase)
- LPL (lipoprotein lipase)
- LIPC (lipase C, hepatic type)
- LIPF (lipase F, gastric type)
- LIPG (lipase G, endothelial type)
- CETP (cholesteryl ester transfer protein)
- MOGAT3 (monoacylglycerol O-acyltransferase 3)
- CEL (carboxyl ester lipase)
- CPT1A (carnitine palmitoyltransferase 1A)
- PLB1 (phospholipase B1)
- SLC27A1 (solute carrier family 27 member 1)
- CPT2 (carnitine palmitoyltransferase 2)
- CD36 (CD36 molecule (CD36 blood group))
- APOC3 (apolipoprotein C3)
- MGLL (monoglyceride lipase)
- APOE (apolipoprotein E)
- LIPE (lipase E, hormone sensitive type)
- PNPLA4 (patatin like domain 4, phospholipase and triacylglycerol lipase)
- CES1 (carboxylesterase 1)
- APOA5 (apolipoprotein A5)
- CPT1B (carnitine palmitoyltransferase 1B)
- APOB (apolipoprotein B)
- APOA4 (apolipoprotein A4)

Set: TG(18:2(9Z,12Z)/20:3(5Z,8Z,11Z)/22:5(7Z,10Z,13Z,16Z,19Z))
Link: http://www.hmdb.ca/metabolites/HMDB52588
